# pattern recognition receptor signaling pathway

Organism: Danio rerio
Source: FishEnrichr library Phenotype GeneRIF Predicted zscore
Set type: genes predicted for the term from their co-expression with genes already linked to it

Genes (64):
aicda anxa4 apol1 ar caspa ccm2 ccr7 cd79a cdk10 chm cisha crkl elp1 enpp1 fgf5 fosl2 gadd45aa gdnfa gna13b gpr183a id3 ifng1r il7r irf7 loxl3b
lyn mef2aa mpeg1.1 myd88 naca nherf1a nme2b.1 nod2 notch2 pbx2 pdcd2 pik3cd plin6 pmaip1 ponzr1 psmd10 pth4 rac2 rap1b rgs2 rnf152 rpl22l1 rpl3 runx3 scinlb
smad3b snx5 socs1a socs3a spast spi1b tbx15 tcf7 tnfb tnfrsf1a tnni1a trpv1 wasb zap70
